evolutionary
Homo sapiens, Harmonizome dataset GeneRIF Biological Term Annotations

Set type: biological term
Association: gene-biological term associations from literature-supported statements describing functions of genes
Measurement: association by literature curation

Genes (185):
ABCG2, ABCG5, ABCG8, ACE, ACP3, ACTN3, ADAMTS13, ADGB, ADRB1, ADRB2, AFF2, AGO1, ALDH2, ALK, AMELX, ANGPT2, APOBEC3G, APOL1, AR, ASPM, ASTL, ATXN1, ATXN3, AVPR1A, B4GALT7,
BMPR2, BRCA1, BST2, CACNA1A, CBFA2T3, CD247, CDC42, CDC45, CENPA, CFTR, CGAS, CHIT1, COMT, DHFR, DHX36, DRD4, DTL, DYRK1A, EDA2R, EDIL3, EEF1B2, EIF2A, ETS1, F3, F5,
F8, FAIM2, FBXO11, FGD1, FKBP5, FLT1, FNDC5, FOXP2, FXYD1, FZD5, GATA2, GBA1, GCM1, GFAP, GGTA1P, GH1, GHITM, GJB2, GLI3, GLUD1, GLUD2, GNRHR, GRB7, GRINA, GSDMA,
GSDMB, GSTT1, HDGFL3, HERC2, HFE, HIF1A, HLA-DQB1, HLA-DRB1, HSP90AA1, HTR2C, IDH1, IDO2, IGF2R, IL12B, INHA, IRGM, ITGA7, ITSN1, JAG1, KIR2DS2, KITLG, KLF6, KRAS, LCT, LONP1,
LPL, LRP6, LRRK1, LRRK2, MANF, MAPK7, MBL1P, MED15, MIEN1, MIR34C, MOCS3, MYO7A, NAIP, NEDD8, NHEJ1, NPHP4, NPHS1, OMA1, OPA1, OR1A1, OR1A2, ORAI1, PAK2, PCSK9, PDE4A,
PEG3-AS1, PGAP3, PMCH, PNMT, PNPT1, POLG, POLQ, PON1, PON3, PPP1R1B, PPP1R2, PPP2CA, PPP2R5E, PPP6C, PRDM1, PRDM7, PRDM9, PRKACA, PRM2, PRSS27, PSIP1, RAI1, RHD, RNASE3, ROBO3,
RUNX1T1, SAMHD1, SCARB1, SCML1, SCML2, SGTA, SIRT1, SIRT3, SLC22A1, SLC25A1, SLC6A4, SNCA, SNORD115-1, SRPX2, STARD3, TCAP, TCF20, TCN2, TERT, TGFB1, TMBIM1, TMBIM4, TMBIM6, TNF, TNFRSF4,
TP53, TRPV1, UBE2I, URM1, USH2A, VWA1, VWF, WIPI1, XRCC4, ZEB1
